Set: TG(20:3(5Z,8Z,11Z)/22:6(4Z,7Z,10Z,13Z,16Z,19Z)/24:1(15Z))
Species: Homo sapiens
Database: Harmonizome dataset HMDB Metabolites of Enzymes
Link: http://www.hmdb.ca/metabolites/HMDB51375
Set type: metabolite
Association: protein-metabolite associations by manual literature curation
Measurement: association by literature curation

Genes (34):
APOE, MTTP, APOA4, LIPE, APOB, MOGAT2, APOA5, LIPG, APOA1, APOC3, CPT1A, LIPF, PNLIPRP1, SLC27A1, MGLL, LIPA, LPL, DGAT1, CETP, CEL, PNPLA3, CES1, CPT1B, PLB1, PNLIPRP2,
PNPLA4, MOGAT3, DGAT2, PNLIP, LIPC, MOGAT1, CD36, P4HB, CPT2
